# PE(22:4(7Z,10Z,13Z,16Z)/22:6(4Z,7Z,10Z,13Z,16Z,19Z))

Organism: Homo sapiens
Source: Harmonizome dataset HMDB Metabolites of Enzymes
Set type: metabolite
Association: protein-metabolite associations by manual literature curation
Measurement: association by literature curation

Genes (42):
- ABHD4 (abhydrolase domain containing 4, N-acyl phospholipase B)
- ATP10A (ATPase phospholipid transporting 10A (putative))
- ATP10B (ATPase phospholipid transporting 10B (putative))
- ATP10D (ATPase phospholipid transporting 10D (putative))
- ATP11A (ATPase phospholipid transporting 11A)
- ATP11B (ATPase phospholipid transporting 11B (putative))
- ATP11C (ATPase phospholipid transporting 11C (ATP11C blood group))
- ATP8A1 (ATPase phospholipid transporting 8A1)
- ATP8A2 (ATPase phospholipid transporting 8A2)
- ATP8B1 (ATPase phospholipid transporting 8B1)
- ATP8B2 (ATPase phospholipid transporting 8B2)
- ATP8B3 (ATPase phospholipid transporting 8B3)
- ATP8B4 (ATPase phospholipid transporting 8B4 (putative))
- ATP9A (ATPase phospholipid transporting 9A)
- CEPT1 (choline/ethanolamine phosphotransferase 1)
- NAPEPLD (N-acyl phosphatidylethanolamine phospholipase D)
- PEBP1 (phosphatidylethanolamine binding protein 1)
- PEBP4 (phosphatidylethanolamine binding protein 4)
- PEMT (phosphatidylethanolamine N-methyltransferase)
- PISD (phosphatidylserine decarboxylase)
- PLA2G10 (phospholipase A2 group X)
- PLA2G12B (phospholipase A2 group XIIB)
- PLA2G1B (phospholipase A2 group IB)
- PLA2G2D (phospholipase A2 group IID)
- PLA2G2E (phospholipase A2 group IIE)
- PLA2G2F (phospholipase A2 group IIF)
- PLA2G3 (phospholipase A2 group III)
- PLA2G4A (phospholipase A2 group IVA)
- PLA2G4B (phospholipase A2 group IVB)
- PLA2G5 (phospholipase A2 group V)
- PLA2G6 (phospholipase A2 group VI)
- PLD1 (phospholipase D1)
- PLD2 (phospholipase D2)
- PLD3 (phospholipase D family member 3)
- PLD4 (phospholipase D family member 4)
- PLSCR1 (phospholipid scramblase 1)
- PLSCR2 (phospholipid scramblase 2)
- PLSCR3 (phospholipid scramblase 3)
- PLSCR4 (phospholipid scramblase 4)
- PLSCR5 (phospholipid scramblase family member 5)
- PLTP (phospholipid transfer protein)
- SELENOI (selenoprotein I)

Link: http://www.hmdb.ca/metabolites/HMDB09605
